Organism: Saccharomyces cerevisiae S288C
Source: Saccharomyces Genome Database phenotype annotations

Genes whose perturbation gives this phenotype (3):
- BRR6 (Brr6p): conditional, classical genetics, reduced temperature (16°C) PMID:26432634
- BRL1 (Brl1p): conditional, classical genetics, reduced temperature (16°C), similar results with brl1-2 PMID:26432634
- APQ12 (Apq12p): null, classical genetics, reduced temperature (16°C) PMID:26432634

Phenotype: chemical compound accumulation: increased (myristoleic acid)
Parent terms: is a chemical compound accumulation: increased
